GO term: umbilical cord morphogenesis
Species: Homo sapiens
Database: Gene Ontology annotations
Description: The process in which the anatomical structures of the umbilical cord are generated and organized. The umbilical cord is an organ or embryonic origin consisting of the 2 umbilical arteries and the one umbilical vein. The umbilical cord connects the cardiovascular system of the fetus to the mother via the placenta.
Identifier: GO:0036304
Parent terms: is a anatomical structure morphogenesis; part of umbilical cord development
Aspect: biological process
Evidence codes: IEA electronic annotation; ISS sequence or structural similarity

Genes annotated directly (2):
- HEY1 (hes related family bHLH transcription factor with YRPW motif 1): involved in, ISS
- HEY2 (hes related family bHLH transcription factor with YRPW motif 2): involved in, ISS; IEA
